Organism: Homo sapiens
Source: Harmonizome dataset GO Biological Process Annotations 2015
Set type: biological process

Genes (1):
CTNNB1

Set: neural plate development
The process whose specific outcome is the progression of the neural plate over time, from its formation to the mature structure. The neural plate is a flat, thickened layer of ectodermal cells. The underlying dorsal mesoderm signals the ectodermal cells above it to elongate into columnar neural plate cells. The neural plate subsequently develops into the neural tube, which gives rise to the central nervous system. (Gene Ontology, GO_0001840)
Link: http://amigo.geneontology.org/amigo/term/GO:0001840
